# protein transmembrane transporter activity (GO:0008320)

Organism: Caenorhabditis elegans
Source: WormEnrichr library GO Molecular Function GeneRIF
Set type: genes linked to the term through PubMed papers that mention both

Genes (18):
mps-1, rab-10, pkd-2, nac-3, inx-6, apl-1, unc-116, exc-4, lin-18, hrg-1, slo-1, dma-1, dat-1, mib-1, cup-4, tmc-1, nhx-2, mec-4
